Organism: Xenopus tropicalis
Source: Alliance of Genome Resources disease annotations
Evidence codes: IEA electronic annotation

Associated genes (1):
- tent5a (terminal nucleotidyltransferase 5A): implicated via orthology, IEA based on TENT5A (Hsa)

Disease: osteogenesis imperfecta type 18
An osteogenesis imperfecta characterized by congenital bowing of the long bones, wormian bones, blue sclerae, vertebral collapse, and multiple fractures in the first years of life that has material basis in homozygous or compound heterozygous mutation in TENT5A on chromosome 6q14.1.
Identifier: DOID:0111848
Synonyms: OI18; osteogenesis imperfecta type XVIII
Parent terms: is a autosomal recessive disease; is a osteogenesis imperfecta
